microtubule anchoring at centrosome
Rattus norvegicus, Gene Ontology annotations

Any process in which a microtubule is maintained in a specific location in a cell by attachment to a centrosome.

Identifier: GO:0034454
Parent terms: is a microtubule anchoring at microtubule organizing center
Aspect: biological process
Evidence codes: IBA biological aspect of ancestor; IEA electronic annotation; ISO sequence orthology; ISS sequence or structural similarity

Genes annotated directly (7):
- Cep19 (centrosomal protein 19): involved in, ISS; IBA; ISO
- Hook3 (hook microtubule-tethering protein 3): acts upstream of or within, ISO
- Nin (ninein): acts upstream of or within, ISO | involved in, IEA; ISO
- Dctn1 (dynactin subunit 1): involved in, ISS; ISO
- Pcm1 (pericentriolar material 1): acts upstream of or within, ISO | involved in, IEA
- Ninl (ninein-like): involved in, IBA
- Ccdc68 (coiled-coil domain containing 68): involved in, IBA; ISO

Genes annotated directly: involved in, ISO (4):
Bbs4, Ccdc120, Kif3a, Map1s
